Organism: Danio rerio
Source: Gene Ontology annotations
Aspect: molecular function
Evidence codes: IBA biological aspect of ancestor; IEA electronic annotation; IMP mutant phenotype

Genes annotated directly (6):
- hexb: enables, IMP PMID:31140649
- hexd: enables, IEA; IBA
- oga (O-GlcNAcase): enables, IBA; IEA
- ogal (O-GlcNAcase like): enables, IEA
- si:dkey-183c6.8 (si:dkey-183c6.8): enables, IBA; IEA
- zgc:113333 (zgc:113333): enables, IEA; IBA

Further genes annotated to more specific terms (10):
cemip cemip2 hyal2a hyal2b hyal3 hyal4 naglu nagpa si:dkey-72l14.3 spam1

GO term: hexosaminidase activity
Catalysis of the cleavage of hexosamine or N-acetylhexosamine residues (e.g. N-acetylglucosamine) residues from gangliosides or other glycoside oligosaccharides.
Identifier: GO:0015929
Parent terms: is a hydrolase activity, hydrolyzing O-glycosyl compounds
Child terms with annotated genes: N-acetylglucosamine-1-phosphodiester alpha-N-acetylglucosaminidase activity (1); hyalurononglucosaminidase activity (8); alpha-N-acetylglucosaminidase activity (1); beta-N-acetylhexosaminidase activity (3)
